transposon mutator WBPhenotype:0001222
Caenorhabditis elegans, WormEnrichr library Phenotypes WormBase 2018

Set type: genes associated with a phenotype

Genes (11):
eif-2Balpha mut-1 mut-3 mut-4 mut-5 mut-6 mut-7 rde-3 ZK1098.12 ZK1098.3 ZK1098.9
